microRNA set: TLX1
Species: Homo sapiens
Database: miEAA, TransmiR Transcription factors precursor

microRNAs (39):
- hsa-mir-151a
- hsa-mir-17
- hsa-mir-181a-2
- hsa-mir-181b-2
- hsa-mir-18a
- hsa-mir-1972-1
- hsa-mir-1972-2
- hsa-mir-19a
- hsa-mir-20a
- hsa-mir-21
- hsa-mir-301a
- hsa-mir-3119-2
- hsa-mir-3940
- hsa-mir-4323
- hsa-mir-4437
- hsa-mir-4452
- hsa-mir-4496
- hsa-mir-4506
- hsa-mir-4507
- hsa-mir-4518
- hsa-mir-4537
- hsa-mir-4538
- hsa-mir-4539
- hsa-mir-454
- hsa-mir-4688
- hsa-mir-4748
- hsa-mir-4999
- hsa-mir-5010
- hsa-mir-5088
- hsa-mir-5186
- hsa-mir-5187
- hsa-mir-548at
- hsa-mir-550a-3
- hsa-mir-5698
- hsa-mir-638
- hsa-mir-6793
- hsa-mir-6797
- hsa-mir-7114
- hsa-mir-8063
